Septate vagina
Homo sapiens, DisGeNET, all sources

UMLS: C0266411
Class: Congenital Abnormality

Score 0.1 to 0.3 (6):
- DHCR7 (7-dehydrocholesterol reductase)
- GATA3 (GATA binding protein 3)
- MNX1 (motor neuron and pancreas homeobox 1)
- INTU (inturned planar cell polarity protein)
- BCOR (BCL6 corepressor)
- UBR1 (ubiquitin protein ligase E3 component n-recognin 1)
